TG(18:2(9Z,12Z)/18:1(11Z)/20:5(5Z,8Z,11Z,14Z,17Z))
Homo sapiens, Harmonizome dataset HMDB Metabolites of Enzymes

Link: http://www.hmdb.ca/metabolites/HMDB52542
Set type: metabolite
Association: protein-metabolite associations by manual literature curation
Measurement: association by literature curation

Genes (34):
- MGLL (monoglyceride lipase)
- MTTP (microsomal triglyceride transfer protein)
- APOB (apolipoprotein B)
- APOA1 (apolipoprotein A1)
- CES1 (carboxylesterase 1)
- APOE (apolipoprotein E)
- SLC27A1 (solute carrier family 27 member 1)
- CETP (cholesteryl ester transfer protein)
- MOGAT3 (monoacylglycerol O-acyltransferase 3)
- APOA4 (apolipoprotein A4)
- MOGAT2 (monoacylglycerol O-acyltransferase 2)
- APOC3 (apolipoprotein C3)
- DGAT2 (diacylglycerol O-acyltransferase 2)
- LIPA (lipase A, lysosomal acid type)
- LPL (lipoprotein lipase)
- PNLIPRP2 (pancreatic lipase related protein 2 (gene/pseudogene))
- MOGAT1 (monoacylglycerol O-acyltransferase 1)
- CPT1A (carnitine palmitoyltransferase 1A)
- PLB1 (phospholipase B1)
- LIPC (lipase C, hepatic type)
- LIPF (lipase F, gastric type)
- APOA5 (apolipoprotein A5)
- CPT1B (carnitine palmitoyltransferase 1B)
- CD36 (CD36 molecule (CD36 blood group))
- PNLIPRP1 (pancreatic lipase related protein 1)
- PNLIP (pancreatic lipase)
- CEL (carboxyl ester lipase)
- CPT2 (carnitine palmitoyltransferase 2)
- LIPE (lipase E, hormone sensitive type)
- P4HB (prolyl 4-hydroxylase subunit beta)
- PNPLA3 (patatin like domain 3, 1-acylglycerol-3-phosphate O-acyltransferase)
- DGAT1 (diacylglycerol O-acyltransferase 1)
- PNPLA4 (patatin like domain 4, phospholipase and triacylglycerol lipase)
- LIPG (lipase G, endothelial type)
